Organism: Homo sapiens
Source: GenCC gene-disease validity submissions

Genes (1):
- FH (fumarate hydratase): strong (autosomal recessive, Ambry Genetics); strong (autosomal recessive, Labcorp Genetics (formerly Invitae)) PMID:11865300 PMID:21398687; supportive (autosomal recessive, Orphanet) PMID:20301679; definitive (autosomal recessive, G2P) PMID:8200987 PMID:22069215; 2 more

Disease: fumaric aciduria
Identifier: MONDO:0011730
